# PMC2895650 F1

Organism: Homo sapiens
Source: Enrichr library PFOCR Pathways 2023
Set type: genes read from a pathway figure of a published paper
Resource: https://pfocr.wikipathways.org/

Genes (9):
NAT1, STS, UGT2B4, NAT2, GSTP1, COMT, HSD11B1, GSTP2, GSTP-PS

Study: PMC2895650
